Organism: Homo sapiens
Source: Harmonizome dataset DisGeNET Gene-Disease Associations
Set type: disease
Association: gene-disease associations curated from genetic association studies
Measurement: genetic association by data aggregation from genome-wide association and other genetic association studies

Genes (43):
- ABCA4 (ATP binding cassette subfamily A member 4)
- ACKR3 (atypical chemokine receptor 3)
- ADRA1A (adrenoceptor alpha 1A)
- ADRA2B (adrenoceptor alpha 2B)
- APEX1 (apurinic/apyrimidinic endodeoxyribonuclease 1)
- BRS3 (bombesin receptor subtype 3)
- CACNA1F (calcium voltage-gated channel subunit alpha1 F)
- CLCN4 (Cl-/H+ antiporter 4)
- CXCR6 (C-X-C motif chemokine receptor 6)
- DMD (dystrophin)
- EDNRA (endothelin receptor type A)
- ERG (ETS transcription factor ERG)
- FZD4 (frizzled class receptor 4)
- GK (glycerol kinase)
- GNAI3 (G protein subunit alpha i3)
- GPR143 (G protein-coupled receptor 143)
- GPR151 (G protein-coupled receptor 151)
- GPR42 (G protein-coupled receptor 42)
- GPRC6A (G protein-coupled receptor class C group 6 member A)
- IL1R2 (interleukin 1 receptor type 2)
- LGR6 (leucine rich repeat containing G protein-coupled receptor 6)
- LPAR2 (lysophosphatidic acid receptor 2)
- LPAR3 (lysophosphatidic acid receptor 3)
- LRMDA (leucine rich melanocyte differentiation associated)
- MITF (melanocyte inducing transcription factor)
- MMP9 (matrix metallopeptidase 9)
- MREG (melanoregulin)
- MRGPRX1 (MAS related GPR family member X1)
- MRGPRX3 (MAS related GPR family member X3)
- MRGPRX4 (MAS related GPR family member X4)
- OCA2 (OCA2 melanosomal transmembrane protein)
- OTC (ornithine transcarbamylase)
- OXER1 (oxoeicosanoid receptor 1)
- PPIG (peptidylprolyl isomerase G)
- SHROOM2 (shroom family member 2)
- SLC24A5 (solute carrier family 24 member 5)
- SLC38A8 (solute carrier family 38 member 8)
- SLC45A2 (solute carrier family 45 member 2)
- SSTR4 (somatostatin receptor 4)
- STS (steroid sulfatase)
- TBL1Y (transducin beta like 1 Y-linked)
- TIMP1 (TIMP metallopeptidase inhibitor 1)
- TYR (tyrosinase)

Gene set: Ocular Albinism
Link: https://www.disgenet.org/browser/0/1/0/C4750999
